Organism: Homo sapiens
Source: miEAA, miRWalk GO mature

microRNAs (56):
hsa-let-7a-5p hsa-let-7b-5p hsa-let-7c-5p hsa-let-7e-5p hsa-let-7g-5p hsa-miR-1-3p hsa-miR-10b-5p hsa-miR-124-3p hsa-miR-125a-5p hsa-miR-125b-5p hsa-miR-1260b hsa-miR-1285-3p hsa-miR-1296-5p hsa-miR-149-5p hsa-miR-150-5p hsa-miR-155-5p hsa-miR-15a-5p hsa-miR-16-5p hsa-miR-192-5p hsa-miR-214-3p hsa-miR-215-5p hsa-miR-221-3p hsa-miR-222-3p hsa-miR-24-3p hsa-miR-25-3p
hsa-miR-27a-3p hsa-miR-296-3p hsa-miR-30a-5p hsa-miR-30d-5p hsa-miR-320a-3p hsa-miR-324-5p hsa-miR-335-5p hsa-miR-34a-5p hsa-miR-380-5p hsa-miR-409-3p hsa-miR-423-5p hsa-miR-454-3p hsa-miR-455-3p hsa-miR-484 hsa-miR-485-5p hsa-miR-504-5p hsa-miR-598-3p hsa-miR-605-5p hsa-miR-608 hsa-miR-612 hsa-miR-615-3p hsa-miR-744-5p hsa-miR-760 hsa-miR-769-3p hsa-miR-877-3p
hsa-miR-877-5p hsa-miR-92a-3p hsa-miR-92b-5p hsa-miR-935 hsa-miR-941 hsa-miR-99a-5p

microRNA set: GO0009303 rrna transcription
